SP1 (part 2 of 4)
Homo sapiens, Harmonizome dataset ENCODE Transcription Factor Targets

Sp1 transcription factor. The protein encoded by this gene is a zinc finger transcription factor that binds to GC-rich motifs of many promoters. The encoded protein is involved in many cellular processes, including cell differentiation, cell growth, apoptosis, immune responses, response to DNA damage, and chromatin remodeling. Post-translational modifications such as phosphorylation, acetylation, glycosylation, and proteolytic processing significantly affect the activity of this protein, which can be an activator or a repressor. Three transcript variants encoding different isoforms have been found for this gene. [provided by RefSeq, Nov 2014] (NCBI Entrez Gene Database, 6667)

Link: http://www.ncbi.nlm.nih.gov/gene/6667
Set type: transcription factor
Association: target gene-transcription factor associations by binding of transcription factor near transcription start site of gene
Measurement: transcription factor DNA-binding by ChIP-seq

Genes, continued:
BAIAP2L1, MSMO1, LOC344967, MIR4276, GSTM3, MRTFA, OSBPL5, BAZ1B, DPP9, FGG, AGPAT2, SCARF1, MED1, COL25A1, NDUFAF5, EEA1, C1orf53, HTT-AS, C16orf54, RCE1, B4GALT3, MBD6, CRYZ, ADH5, KIF22,
COTL1, IMP4, MED20, RHOBTB3, SFN, MORC4, ALAD, PLK4, MYLIP, MTX3, RAB36, PCOTH, FOXRED2, PRPF19, IFT74, DOCK10, MIR4745, CPOX, RAB6A, CLIP1, IL11RA, RBMX, POLR2H, H1-3, H3C14,
MAD2L1, FNTA, MTA2, CD69, NPC1L1, GRAMD2B, ROCK2, NR2F1, PPL, NFU1, DDX20, KAT7, FXR1, GABARAP, OSBPL3, RAB8B, RPS6, NUP155, C1orf52, ZNF875, MRPL17, FBXL12, ARHGAP12, ATP6AP1, RABL6,
POC1A, PNPLA8, LRPPRC, NSUN5P1, IL10RA, ILRUN, HP, SDCBP2, ACOT12, PRDX4, KIFC2, GOT1, INTS6L, FBXO5, CRIM1, LRFN4, ABHD4, ATP5PB, CCZ1B, LRATD1, DZANK1, RHPN2, AREG, METTL4, KXD1,
GLYR1, EXOC5, PRADC1, RAC2, CDH24, C16orf86, FJX1, MMP17, KIF21A, SLC38A1, DHX30, KIAA2013, HEBP2, ARMH1, FMR1-AS1, GMNN, H2BC4, MIR3689B, BCAP29, A1BG-AS1, NDUFB6, CDC23, RUNX1, KDM6A, MIR549A,
CLK4, PSD4, KLHDC4, RUFY4, MIF4GD, SFPQ, OSTM1, NCOA4, PUF60, HMGCR, PPID, PNPLA6, JPH2, BATF, AGO2, FOXP2, MIR135B, KLHDC7A, MUTYH, ACOT4, LYPD3, FBXO21, PREB, BPNT2, FOXN3,
GNAI2, CYB561, FZR1, CFAP58, FASTKD1, EPG5, IGSF9, H4C16, LOC100133920, ALDH7A1, ATN1, ATP1A1, LHPP, BOD1, CORO1A, CETN4P, PPIL2, RHOT2, GLRA1, EPB41L5, GTF3C5, GPR157, GON4L, STMP1, HAVCR1,
ENGASE, BBX, ISG20, FAF1, BAIAP2, RFNG, NYAP1, LOC100506023, AP4B1, CTSH, RTL5, CEP162, PNMT, KLHL5, NAIF1, LRP6, DYNLL1, EXD2, MIR3913-2, H4C6, PLEKHM3, AIP, HMSD, LMNTD2, PPP2CA,
ADGRA1, MED19, OLIG2, FAM110C, SH2D5, AP3M2, KDM5A, FOXE1, ARPP19, EPS15, ABHD14A-ACY1, GPR15LG, SLC35F5, ATL1, DHRSX, DSN1, NME3, RFWD3, PDCD1LG2, FBXL8, EIF3J, BNIPL, BCAS4, CSF3, CHMP4A,
PAN3-AS1, C18orf63, LYSMD4, LINC00474, PCK2, ANKRD1, ITGB1BP1, IL1RAPL1, CLUH, LIN7A, SEC14L4, NR4A1, CYP26A1, GPC3, BTRC, RAMAC, SLC16A1, NRAS, NME1, CTNND1, BIRC2, DNAAF5, WASHC3, EXTL2, PPP6R3,
HELB, KRT18, RPS4Y1, MIF, FNDC11, LOC286367, CDK11A, MAFF, P2RX4, HEPH, EEPD1, ANP32A, PDAP1, LOC100133315, ATL2, CNEP1R1, NOL9, NAA35, MIR548H2, QTRT1, CUL2, DPPA4, MIR4522, CPTP, MAGI2,
GAS5, PEX19, SLC49A4, RECQL, MIR142, ALKBH8, OBI1, SLC31A1, MLXIPL, PGBD4, DCAKD, PRC1, C1QL1, MIR100, SLC33A1, MANBAL, LUC7L3, PATL1, BCKDHB, NEFL, CEP55, MST1L, SALL4, CSRNP2, CCNL2,
SFXN5, RECQL5, HGFAC, SHLD2, GCSH, PRDX3, ENKUR, RPL39, PCNX4, RTTN, DDX55, KIF13B, RSPO1, MTREX, SAYSD1, CHRNB1, OR10S1, CDC14B, AMD1, RARG, GPATCH4, MAGI1, HACD1, LMAN2, KLHL41,
LOXL2, REXO1L2P, KCNJ13, GABRG1, MIER3, C19orf53, INTS13, E2F2, RBPJ, GATA4, CCDC51, FBXL17, SCD, PCDHGC3, CFAP95, MAT2B, MTMR11, CX3CL1, NAPSA, PSME1, ACO1, EXOC6B, LUC7L, PYY2, MGAT2,
ABR, EMG1, RCSD1, SGPP2, OLMALINC, SLC3A1, HDHD5-AS1, CTSB, KLHL11, CALR, PCNX3, RGMB, MMP11, OSGIN1, FANCA, SEMA3A, MSL3, PMS1, GOLGA6C, AGPAT3, MCRIP2, IL17D, HOXB9, DCP1B, H3C3,
CCNDBP1, HAUS6, SLC25A29, MAN1B1, LOC374443, POU6F1, PTS, RADIL, SAGE1, POLR2L, CPLANE2, LIPT2, KRTAP10-6, PPP3CA, NOXO1, ACAT2, ALG12, EML4, RBBP8, KLF4, PEPD, LOC441242, SELENOP, PET100, PUM1,
PPP6R2, NDFIP2, AAK1, RAF1, KCNK1, FANCC, NLGN1, MIR4434, LOC339874, ACIN1, ADAM22, HBP1, CDC42EP3, CETN2, PFAS, ANXA2R, AASDHPPT, KPNA2, SLC22A10, GNG12, ESYT2, CD320, PITPNB, B3GALT4, MIR210HG,
HARS1, KPTN, ANKRD13C, ITGAE, APOBEC3G, PGM1, DNAH7, MECP2, CPA4, POP1, CASTOR2, BICC1, RNF25, LOC150776, CDCA7, BAK1, C1orf116, CINP, MMRN2, HLA-DRB5, POLR3A, LGMN, NUDT4, OSGEP, PNRC2,
PTBP3, LOC100128361, GALE, CLPB, DPY19L4, MECR, GABPB1, DDC, BORCS8, CDKN3, MTO1, REST, RB1CC1, SLC15A3, SLFN5, SIMC1, NDUFA3, GLYCTK, OSBPL10, HES3, CYTOR, GOLT1A, FBLN7, PIGO, LYPLAL1,
VPS50, FAM234B, GSTK1, SETDB1, PRCP, GNMT, NOP58, ASPM, GDAP1, ANKRD13C-DT, NME5, SMC4, PARD6B, LCMT2, CSGALNACT2, CLTA, LINC02389, PTPN3, CD81, RBFA, OCSTAMP, ADGRE5, MIR3187, RPL24, MCM3,
NYNRIN, SLC5A3, C19orf48P, SDHAF1, PRDX6, MCM7, EIF1AD, FXYD5, KDM4A, CNOT2, H1-0, RPL27, SCLY, MCC, LIN37, CCNH, BTG3, MTBP, COQ7, FAM86EP, RHOT1, ITGB3, AXL, FCHO2, ENTR1,
RAB4B, CDC42EP4, RAD52, KLHL7, KPNA1, NSF, DHTKD1, DIP2B, FAM221A, ANXA2P2, CNKSR1, ANO5, MIR2392, LIPT1, FAM162A, LOC100190986, MAP3K9, SFXN4, FKBP10, HCRT, IL3RA, PRXL2B, LEMD3, ARL14EP, PROM2,
DBNL, CHAF1B, POGZ, AKT1, RIOK1, MYL12B, RABIF, LOC100131347, RNF113A, KRTAP5-2, PDIA4, CLPX, CA8, MIR561, PPP1R21, MIR4736, CACUL1, INTS6, DLX2, SIAH2, ACY1, PKNOX1, DTX4, AP1B1P1, MYO18A,
CDC16, MRGBP, TRIR, DRC4, SEC22A, ATG12, RNASEH2C, SMAP1, KCNF1, SCMH1, MIR183, LANCL1, PKN2, ATL3, NSMCE3, ANKRD40CL, SANBR, MIR574, CLIP2, MIR96, CCZ1, DHX8, SNHG29, ACSM2B, MIR4453,
SPINDOC, DUSP6, P2RX7, SLC25A42, PGBD2, ACBD5, PRICKLE4, ARK2C, SLCO3A1, MYO1G, MYO7A, MEX3A, PLPP5, HECTD2, HDHD3, ANKRD9, MCEE, AP3S1, ARHGEF10, MMS19, FANCB, IRX5, OIT3, MIR4285, NR1H3,
PRTFDC1, MIR31HG, CIAO2B, LOC100289511, SDE2, MIR3936HG, CD22, ENTPD8, MAF, LINC02167, SAA4, RGS4, HYOU1, DELE1, ANAPC11, MRGPRX3, HSBP1, FBXO8, ADRM1, GLUD1, APBA3, NDUFC1, ISCA2, PRPF18, CFAP90,
C4orf46, DTD2, CAPS, RGS19, INTS8, SERPINB9, MRPS14, POLA1, PRR15L, BHLHE40, C5AR2, CEBPB, DKFZP434J0226, CAMK2D, FBXO9, POLD3, NQO2, COL4A3, H4C15, FBXO15, RSL24D1, AUH, MRPL45P2, BASP1, MIER2,
CFAP61, CHCHD1, MAPK15, MMP28, KIF13A, NECTIN2, GALNT10, FBXO7, ARID4A, ITPA, AS3MT, BPIFA4P, RPS8, DUSP12, EYA4, DNAJB1, POT1, IBTK, EID1, CCL4L2, H1-1, PRR5-ARHGAP8, GTF2A2, DHX9, MOV10,
ALG5, MAPK6, PCNA, FTL, PLEKHG6, ERICH6, BAGE, ABRAXAS2, PIN1, SAMD8, CLDN19, CACNA1S, EGOT, EWSR1, CNOT9, MIR4781, POU3F4, H2BC3, SEC11A, KAT6A, NFAT5, SBK1, SLC10A3, REPS2, MIR548H4,
DDAH2, DAB2, LOC440910, CWC22, MRPS9, SLC36A1, MCM3AP-AS1, SLC22A23, LEKR1, PPP1R3F, EEF1E1-BLOC1S5, KLHL28, FAM86B2, MB21D2, EMC4, MRPL36, PJVK, IVNS1ABP, EMP1, CD38, PARP4, RNF166, DPY19L1, CLCN2, SIX5,
LINC00112, GOLGA8DP, KCTD14, PILRB, SLC16A11, PPP2R5B, PXMP2, MIR611, NFX1, SEPHS1, RPL4, ANAPC1, LMF2, RPL28, DPM2, PCNP, PXK, DCTN2, NICN1, GTF2I, ERAL1, GLMN, BTF3, CRKL, SEC16A,
RRP36, ABCC3, NAT9, MOGAT3, MT2A, AHR, DDX1, ICE2, FSD1L, BTBD6, SLF1, ABI3, EHMT1, DNMBP-AS1, RTRAF, LGR4, COX7B, C2orf78, SCAI, ACBD4, RDH12, PRCC, JAKMIP1, AHCY, PSD3,
LINC00052, KLK13, APOOL, PROSER2, SLX1B, MBTD1, LTA4H, ADCK5, PPM1N, KRT19P2, BMERB1, ANKRD12, KRTAP13-3, CYP26B1, KCNN4, IER2, PYDC1, ELOVL5, INTS11, ACVR2A, RBM33, HAS2-AS1, H2AJ, RNF151, KBTBD7,
MFSD1, PGM2, CP, PPP4R3A, CD28, KLHL15, MLH3, MIB2, MIR636, NLGN3, POLR2G, GAB2, MIS18A, CD99P1, LSM3, MICU1, CSTPP1, JMJD4, LOC100506713, TLNRD1, PPP2R3C, AFTPH, CLDN1, MIR3180-3, RPL31,
SIKE1, MAPK3, ERO1B, SHANK1, HNRNPF, HAND1, FGFR1, PIGS, HLA-DQA1, CENPN, NPHP3, KIAA1586, PAK5, MCM4, AARSD1, MOB3A, PRMT2, MSLN, FSBP, SLC25A44, LINC01551, MIR632, BCAS2, LRRC40, MIR3180-4,
KIF4A, KLLN, TLE5, ACVR1C, EOLA1, RNF220, NAPSB, SLK, RASSF7, CNTNAP5, DHRS7B, VIRMA, SLC6A9, CDX2, RPS2, MTRNR2L8, HENMT1, S100A1, RBCK1, BCL10, FGF9, PRKY, PCGF1, CIP2A, FOSB,
ADCY10, PLOD1, ATP5PO, TEDC1, HYDIN, PNN, ASNSD1, MAPK14, MMACHC, FAM131A, LOC100505622, COPE, H2BC10, RPL17, EFHB, NDUFS5, ANKS4B, KCTD9, LSM7, C17orf107, MIR4515, CSNK1G2, MYO15B, MID1IP1, DNAL4,
DLD, FNBP1, ARMC1, CAMK2N1, BABAM1, PIP4K2C, CISH, KCNH2, MAF1, NR2E1, POLK, NFKBIL1, MRPS28, SLC25A16, LINC03042, RHOC, FAAP24, OSGIN2, POLR2K, CHST12, GNAL, RANBP9, PHOSPHO1, PPIL3, SLC25A37,
CLIC4, MIR3610, MIR4489, SLC2A1, GRM8, GUCD1, MIR4531, EFNA1, DAZAP2, SCARB1, RNF169, GSK3B, FCHSD2, DDX41, SLC35F2, ABHD1, LOC100130451, CFAP70, EXOSC1, LEPROT, ID3, ABCC6P1, CARMIL2, ALDOA, MIR137,
CCNF, CLPP, CTBP1-DT, ARHGAP29, MIR9-2, DCAF12, ETV2, CDC26, SERINC5, CCDC80, EPHX2, MCM10, EFR3A, CFI, HLA-E, SDC1, PDE5A, MATCAP1, RBSN, RHOBTB1, USF3, PHTF2, PEX13, ARSL, CYP1B1,
GTF3C2, RESF1, MIR3176, NSA2, FLRT2, MCUB, PLD4, RBM4, MIR3651, ADD2, PPBPP2, AHNAK, NAP1L6P, RPP38-DT, FAM117B, TEPSIN, SLC35A3, MOB1B, ADGRF3, ARHGAP4, FBXO39, HDHD2, EDN2, LPCAT1, SLC4A1AP,
ARHGEF11, MON1A, EPHA3, AFG3L1P, ATP8A1, EXO5, ASAH1, MAX, NR3C1, DIRC1, APOBEC3B, IL7, EIF2B5, FTX, C8orf58, PHB1, PYROXD1, MCUR1, KAAG1, SKAP2, MBL2, ING3, MSRB1, APEH, MOB4,
LDOC1, MAML2, SH3GLB1, H1-2, LMTK2, BFSP1, SEC14L1, CYP2D6, ADCK1, CCDC88A, DRC12, RTCB, DNAJC6, NDOR1, GAPDH, SCN11A, C8orf44, PCOLCE, ACADS, C1QTNF1, LGR5, LINC00612, NIFK, SLC35G5, MIIP,
RPS27, ACBD7, PITRM1, CWC27, CERS6, ERCC1, ANKRD46, LMNB1, LOC200772, HNRNPA2B1, H4C8, SLC5A11, BANK1, EML6, PIM3, LILRB1, MCL1, KLF11, FLJ21408, PHAX, SARAF, ITPRID1, CCDC92, GALC, CEP57,
PPP1R3D, PDGFRA, SEPHS2, HNRNPUL2-BSCL2, SH2D4B, HYCC2, CHPF, MAGIX, COMMD2, PRPF6, EPO, LDB1, PIGL, LRIG2, BAAT, DMAC2L, RIF1, NBPF15, MASTL, MIR21, PRR35, CBX5, C2CD5, GUSBP4, PDE8A,
ICAM4, GPR153, FAM135A, GMPR2, H3C13, CEP131, CELF4, GLS2, DBN1, LOC100288846, ACTL6A, ARHGAP5-AS1, RHBDD2, MIR3184, FMNL2, PFN4, RASGRP4, ARFGEF1, LHX2, SAMD11, CCDC88C, KLK8, NPLOC4, COA4, HSP90B1,
OR4F21, CDIPT, ANK2, C1RL, MSTO2P, S1PR5, RIBC2, CAMLG, ATP6V0B, H2AC7, RNASEK-C17orf49, PLEKHG2, HROB, GALM, OTUD4, DMRT1, ALKBH5, MAGEB10, ARHGEF39, NDUFB11, CDH1, GIMAP5, INKA1, SHQ1, RRP12,
IRF3, LYAR, ANGPTL2, AOX1, KMT2C, ISCU, SLC25A27, NCF1, PSKH1, MAPK9, BCAM, PAAF1, MAP3K11, PLCXD2, POLR2I, LOC645513, BIRC5, GLB1L2, HEMK2, EVC, MAP3K21, CATIP, LACTB2, CBX8, KPNB1,
DUS2, EFCAB7, PRPSAP1, C5AR1, AVPR1B, PYCR3, RBM43, ATP6AP2, GTPBP1, CCNYL1, LONRF1, PHETA1, RRBP1, BTG2, PPHLN1, MIR3529, CCL3L1, RNASEH2B, POLQ, CNTROB, CCDC127, NIP7, FAM3A, RSBN1, MAN2A2,
FBXL19, METTL21A, CD300A, C2orf76, NSUN2, FADS1, MIR4521, NRSN2, FAM216A, KRT4, GAK, RBP1, SLA2, SCAND2P, POLD2, GRWD1, CD59, SEC24B-AS1, RGL3, LOC644936, PDE4D, IPO13, MKNK2, INAFM1, PRDX5,
MST1, SEH1L, CERS4, CPLANE1, CASC15, RHOB, RASIP1, MRPL40, SLC71A3P, MIB1, FAM133B, SGPL1, ABHD13, SHMT1, MTURN, LINC01547, LOC100270746, FOXD4L5, LOC284837, ANAPC13, MRFAP1, OVOL1, FNDC5, ELF3, FAM120A,
SERPINF2, MCM3AP, MAP3K13, MRPL20, MIR3153, RFXANK, LOC149950, SCARNA16, ANKRD20A1, GMEB1, CYP1A1, PPIB, IGF2BP1, PTPN4, BYSL, MAGEF1, NPR3, RNFT1, FEV, NUDT15, PHF19, PPP1R16A, SFR1, SLC2A4, MIR4461,
EML2, KCNC4, ABCB9, RSRP1, OIP5, INSIG1, MIR3926-1, RBM14-RBM4, HCFC1, RAD51, OR4F16, KCNA7, PTGER4, MOK, MIAT, GLOD4, KCNJ16, POGLUT1, HAGHL, MEX3D, PELO, MIR3189, PANK2, C11orf65, WASHC5,
DNAJC17, EXOSC9, RPUSD4, FBXO48, CD209, ATXN2L, SCAF8, EMC3, SLC51B, NAP1L3, MIR106B, DHX32, FUBP3, LOC283710, KITLG, LOC286359, ERLEC1, ISG20L2, IRX2-DT, KIAA0753, RPL10, CCDC22, CCT7, HOXD1, PSMC3,
LOC100506746, PNPLA3, FTH1, MIR1915, GSTZ1, HABP4, CARNMT1, EEF1AKMT1, SLC25A5, CCDC146, SLC46A1, RNF111, MICAL1, RRAGD, RGN, NPHP3-ACAD11, DTX2, DLGAP5, CPSF4L, CCDC25, NUP35, HSF2, CES1P1, MED13L, ADIPOR1,
CHST7, INTS9, MAP4K2, PHF1, CEP19, CPSF4, CENPL, ARL3, CD79A, GTF2H2B, PSG11, H3-3A, H2AB3, GPC1, GDPD1, RRAGA, IZUMO4, KLF1, EMBP1, CPN2, LOC100128531, RIPK4, C6orf120, RALGAPA2, MSX1,
MIR4435-1, CST3, LOC401052, RAB4A, BCR, CERT1, SLC39A1, ARID3B, BMS1P1, NADSYN1, MTHFD2, ARMC10, CASK, SLC16A6, LZTR1, EIF2S1, POLR2A, JAK3, KTN1, DACT3, CENPW, MIR4462, NRGN, ABCD1, EFHC1,
CPNE4, PANK3, CKS2, LINC00494, HSPA5, PPP3CA-DT, ACTN4, BOLA2, ACSS2, NXPE2, KTI12, SDR39U1, DENND6A, EIF5A, CST5, SEC61G, NRARP, ATP5MG, PPIE, NDUFAF1, NAPEPLD, POLR1G, ADCY6, CTU1, CDK5R1,
SLC11A2, IFRD1, LOC100132356, BORCS7, DUT, CHRNA9, AURKA, GAL3ST1, ARRDC4, EEIG2, SVBP, C8orf44-SGK3, HTATSF1, ASAH2B, NASP, FAM138B, BBS4, ARL17A, INTS2, FREM2, LMOD1, LOC100507053, SLC35E3, ADAT2, RAD54L,
MIR150, ACOT13, GNPTG, HTR3B, PARP12, MYBBP1A, FAM174C, CUL7, PTGR1, MYO9A, NLRP2, BTN2A2, HERC5, C4BPA, AKAP17A, PINX1, PLOD3, FKBP15, CCNK, MRPL37, RSF1, GRINA, FBXO27, RAB14, P2RY8,
PEF1, SLC13A5, MIR567, HSDL1, CCNB1IP1, PRDM1, CCNT1, N4BP3, MIDEAS, NDUFAF7, CLUHP3, ARHGAP23, SERINC1, RUSC1, CSF1, CXCL5, MLLT11, LPIN3, CCDC71L, RGP1, ENOX1, GATD3, D2HGDH, DNALI1, DOC2GP,
KRABD4, KDM4D, BPTF, LOC645166, LOC644961, MSL1, IGF2BP2-AS1, SCCPDH, COL13A1, PLPBP, CHEK2, GGACT, PRPS1, DBI, AP1AR, BTBD9, POLD4, ECSIT, BEX4, PAGE1, PSMD2, BAG1, LETM1, GPKOW, MIR2276,
HILPDA, CTTN, DCTD, DERA, PCDHGB7, ABCC10, P2RY10, BANP, GPM6A, FUT6, LPCAT2, EP400, RAB37, PISD, PACRG, IFT43, POLR1A, NIT1, DDX27, ARL6, COL18A1, EEF1DP3, EHHADH, MSANTD4, GPX8,
OIP5-AS1, FTCD, MGST1, RAPGEF1, KLHL35, FAM224B, AKAP11, PEX1, GGNBP2, ERMP1, COQ6, MIR302A, PHYKPL, EBF2, FBXO3, GLA, EXOSC8, GOLGA6L5P, CLEC18C, LINC00304, CLUL1, LOC100271832, DHX37, EME2, LOC728730,
GNS, NKX3-2, PLS3, CISD1, MACC1, CCDC12, MIR659, PHF21B, APOF, FOXJ3, COX6A1, PPP1R9A, NSUN4, MIR4757, FKBP5, MCAT, BLOC1S5, RABAC1, MCM5, ETV3, MINDY2, SLC6A6, DHODH, NCOA3, NPHP4,
CDC42SE2, PAIP1, NEDD4L, SF3A3, MIR22HG, LCLAT1, RIMS3, KRTAP5-10, TMEM94, PXMP4, C10orf88, BBS10, MINDY3, GTF2F1, FAM24B, PLEKHA8P1, FGF7P6, LOC100287944, IFFO1, RAET1K, AP4E1, H2AB2, LHX5, QNG1, MRPS16,
MIR3684, CBLN1, CLDN3, PVR, BLTP2, CC2D2B, LHFPL2, POGK, C21orf58, SLIRP-OT1, PHC3, EEF1AKMT2, LOC100507501, BRF2, SPMIP3, JPT1, CLBA1, CEP78, IMMP2L, G3BP1, MIR4638, ITSN2, MTMR7, CYTH3, HPGD,
MFSD11, RPS4X, LOC653486, GRM2, TRMO, INTS5, NSMCE2, SH3BP5L, CCDC9B, GYG1, NRN1, AKR7A2, MIR4471, H3C4, RMP64, PARN, NR1H4, PAXBP1-AS1, DYNC1LI1, MIR1208, SCLT1, FAM168B, DLG2, CCDC57, NTHL1,
RFESD, CFL1P1, HPDL, BMP5, RHBDL1, GRPEL2, CUL5, PI4KA, GALNT18, KCNJ4, EMC1, ABCB10, MBD5, PIK3AP1, MAPKAPK2, SCAMP1, ABHD17B, PSEN1, ABCC6, ANKHD1, MIEF1, HADHB, PTCD1, MIR1281, DAGLB,
MIR4663, RPL14, CWC15, RBM15B, PSG2, NKAIN3, ETF1, B3GALT6, DRC7, GLS, KDM2A, BOLA3-DT, CXADR, NT5DC2, RILPL2, HOXB7, CARD11, RPL36A-HNRNPH2, FAM86C2P, PHAF1, KCTD21, SEMA3B, MRPL49, GMPPA, FADD,
MIR191, MRPL19, MTG2, GOLGA2, EDN1, COPS8, BAGE5, MIR3664, PFKFB2, AZIN2, CAVIN3, ALDH8A1, PWWP2B, FLYWCH2, MED11, CDCA5, ALAS1, RND1, GSTCD, HACL2, NMRAL2P, SBDS, CDK11B, FASTK, DDX11L10,
KIAA0930, MKNK1, EPM2A, H2BC9, SLC44A2, PDCD1, CLEC2D, FABP5P3, RRP7A, BCL11B, PHYHD1, LOC642846, MEGF9, ACAD8, HEXIM2, LOC145783, MYH16, MIR554, PGC, FGF2, PTCD2, MGAT4B, ATP12A, SLIRP, ALG8,
EREG, DRAXIN, CUTA, CCR6, CC2D1A, PART1, LOC100288842, SDF2L1, LRP8, TMEM267, DICER1, OGDH, GPX1, GK5, ATF7IP2, BRWD3, DPY19L3, CLDN12, MPPE1, CENATAC, EIF2S3, EBPL, GPR55, MIR23AHG, GLDC,
PDCD6IP, DPH1, SLC22A7, ABHD18, MIR3179-3, CASTOR1, FUOM, NDUFA6, GPR39, EIF4ENIF1, SKA3, RAD51C, NAA16, GIT2, MYCN, DBIL5P2, ACD, MRPL10, SBF2, GPRC5B, FBXL4, DNA2, PITX3, RNF135, MADCAM1,
HTR7P1, HIVEP1, LAMTOR4, AHSA2P, GLT8D1, LMAN2L, NHS, MYBL2, RPL23AP7, ERI3, MINPP1, RNF40, CSAD, CNOT10, PIK3C3, CDC6, LOC100131691, MATR3, RBAK-RBAKDN, GLYATL1, MNAT1, ACADVL, MRPL53, MIMS1, MAGED1,
PATJ, PLD2, DEXI, MIR101-2, PTPN1, PPP3CB, CCDC169-SOHLH2, MAP3K10, EMC10, EPHX1, C1orf226, FHIP2B, ANKRD13D, HEATR3, ARID1A, NT5C, FUS, HSPA4L, RINT1, CCDC8, ENTPD7, CFAP77, DEF8, MIR4482, ITPR1,
ADAMTS15, MIR4440, PLG, FAM66E, MIR3917, MTFP1, DANCR, LINC00339, BCL2L2-PABPN1, GPRC5C, PRSS56, NOP56, M6PR, LOC100132781, LAMP2, MEF2A, LACC1, ABCD2, QRSL1, ELOVL1, HOXC12, FTSJ3, ELP1, JUNB, CGRRF1,
ASB16-AS1, CTH, PPP2R2A, BCCIP, FBXO30, PRELID1, DERL2, PTGES3, MIR324, LRRTM3, ANKRD28, CTNNBIP1, SF3B6, PARP16, CFAP91, API5, RAB39A, RBL2, C6orf89, RPS29, ITM2C, MAGT1, SCN9A, ERCC2, MECOM,
ESRG, CARHSP1, PRSS23, SCG5, ZNG1C, LEPROTL1, NPRL3, POLR3F, MIR20A, MMP16, MYCL, SLC4A8, NBEAL2, CD164L2, RASA1, CCDC142, CAAP1, MAN1A1, C4orf51, CKLF, FOXO3, PTGIS, EPHA1, KLHDC8B, LOC284865,
CCDC137, CCL22, KISS1R, MNX1, CYB5R4, COL11A1, KIAA0825, FLRT3, DDX25, CRB1, ABTB3, FANCE, MED21, KCNN3, SFRP4, HERPUD2, ATP8B2, NSUN7, IRF2BPL, CRNDE, KIF18A, NTAN1, SLC38A10, DBT, GID8,
PRDM6, CCDC162P, MIR153-1, MIR181A2HG, OSBPL8, CHFR, NPTX2, ANAPC2, ELMOD3, KATNAL2, GPR61, KLHL40, CHD1L, MTERF4, DGAT2, METRNL, PGAM5, HSPA13, POLE, RPH3AL, SLC26A2, RNFT2, H2BC26, NAT10, HULC,
HOXA1, OXSM, SIVA1, PACSIN3, HMGCL, BLOC1S5-TXNDC5, TIMM29, FGFBP3, HERC2, MAMLD1, C21orf91, HESX1, RCL1, HRG, BICDL3P, PGP, CELA2A, MTMR1, SLC9B2, PDIA6, FASN, GJC1, ARHGAP11B, C3, FXYD3,
C1S, NUP50, GTF2B, AJUBA, SDCBP, FGD4, AGMAT, H4C14, CASP8, CATSPERD, PABPN1, CMSS1, MAGEA2, MIR3935, ARID1B, SLC22A5, EARS2, KLRC4-KLRK1, RMDN1, KIAA0232, ITGAV, SGTA, HEATR5A, CLSPN, HSD17B7,
GPR15, ORC3, MICOS10-NBL1, GGA3, NECAP2, PRPF3, DNAJC16, CDR2, PSMA3-AS1, SLC22A3, CHI3L2, MS4A6A, FAM89B, MIR4659B, HAS3, NDC80, AIFM2, AKR1B1, SH3GLB2, ITPKA, HOXA7, GCNT3, SEMA3G, CALM2, EVI5L,
FMN1, ACTR1A, GCAT, MSH2, DBNDD1, FAM53B, NUP37, CEP95, DALRD3, PHOX2B, MCRS1, RNPEPL1, SEMA4B, CRIP3, FEZ2, QPCTL, MYL6B, COQ8B, EPB41L4A-AS1, PPM1B, PSMB3, MIR492, IFIH1, PTPN2, ARRDC3,
SCGB1C1, G2E3, PMPCA, CNIH4, FANCM, ATAD2, DCPS, MFAP1, MRPS24, OGFOD1, KIF23, CLN6, ASAH2, ACTR1B, GID4, NOA1, BICRA, PLSCR2, RGCC, ACAT1, RPL35A, MIR497HG, MIR302D, NISCH, RNASE6,
MAGI2-AS3, PDSS2, SGK2, HOXC4, MELK, RNU12, KLHL32, HDGF, KLHL30, MPP3, ELMOD2, C11orf58, BDKRB2, LOC148413, LARGE1, NUP107, DGCR6, PFN1P2, RNU4ATAC, SERPINE2, ASL, GET3, ATPSCKMT, GOPC, SCAMP3,
NDUFA5, DDX28, CYP2U1, ALMS1, ARHGAP26, BCL6, FER, POC1B, HPS3, RUSC2, MRPL38, DYNC1LI2, ALDH3B1, ROM1, NUFIP1, PGD, RILP, PSMB4, ANKRD20A8P, MRPS23, RRP7BP, RAB3GAP2, ENDOV, C6orf118, RAB5A,
MOGS, CSPP1, CMTR2, ERLIN2, EXOC3L1, RNF126, MAP7D1, NDUFB4, FLJ42627, BRSK2, KAT2A, HSPA1L, RABGAP1L, FZD10, KCTD18, ATP6V0CP3, KRR1, NAB2, DMC1, CREBL2, MIR4323, NUP85, MLEC, SLC4A11, ATXN10,
NEMF, CHTOP, LRRTM4, PRPF31, SAP30, GLRX5, SFTA3, CA9, SLC49A3, RPL22L1, SIGMAR1, RPP38, EPHB1, PAK1, BTBD3, SAMM50, PEX2, ARL2-SNX15, IRAK4, NRROS, IL17F, GBP2, ADARB2, C9orf163, MYG1,
LRRC8D, OAT, MRPL35, PRR14, KMT2A, RFX1, DTNBP1, SEMA7A, IFI6, SIX2, F2RL1, DCBLD1, SMAD3, KYAT3, SH3KBP1, IRF2, DLX6-AS1, ADD3, RPL15, FBXO31, COL9A3, ACE2, PRR13, LOC100129518, RAC3,
MIR1248, HR, IFT122, NUTF2, CNPPD1, ELAC2, MIR4322, CFAP97, BCS1L, ARSD, DGAT1, RPSA2, C1orf54, IBA57, JARID2, POM121C, SENP6, HPN, PSME3, AKAP10, SLX9, DDX12P, NUP98, SFXN3, CMTR1,
RPP40, RITA1, OXLD1, GSS, HDAC1, CEPT1, PAPSS1, LAMTOR3, PLEKHO1, SLCO1B3, FECH, GTF2IP1, MIR4716, AIFM1, NBPF9, C9orf43, ASPHD2, CEP112, CSNK1G1, ACLY, H6PD, PARP11, KRTAP4-12, SLC23A1, GNB1,
NANS, ACKR3, SERAC1, BLVRA, MX1, HKDC1, ESD, CCDC121, BLOC1S1, PSMA2, CRYZL1, EXOC8, NUPR1, CEP43, CPNE2, ENOPH1, SEMA4A, RPL36AL, SLC30A7, BET1, RNF216P1, DOCK11, PIM1, APOO, RPL3,
NBPF3, CERCAM, HOXC6, BRINP2, SLC1A4, POLA2, CZIB, HNRNPH2, PLA2G4A, SIGLEC6, AQP3, HOXC5, LSM11, AP3D1, MRPL51, PFN2, ARHGEF18, ING1, EXD3, ENAH, SLC25A47, ARFGEF2, C4BPB, ACAP3, RPS27A,
CTNNAL1, GCDH, C12orf60, RPL36, LOC645752, FAM220A, RHBDD1, DHCR7, ERLIN1, LINC00471, EPS8L1, LHX9, RND3, SAP30L, MIRLET7I, CCDC163, OAS2, SIL1, FHOD1, RNF168, SLC26A11, SF3A1, MYH10, F2, ERCC8,
MIR146B, ATRNL1, SEC63, SMIM26, POGLUT2, SLC25A12, MRPS11, HPF1, SLC12A2, MEF2B, GRAP2, BORCS7-ASMT, RFPL3, NRXN2, ADAT3, EVA1A, CKMT2, MRS2, PILRA, OSR2, ENTPD6, POLR3G, RHOQ, DNTTIP2, SIAH1,
CORO1C, MANEAL, ARL5C, EPB41L4B, EFHD1, FEZF1, MAP4K5, AHSG, MEMO1, GBA1, NEUROD4, PDE6D, SH3BGRL3, SIT1, LOC554206, NXNL2, ITPRIP, RPAIN, ATOX1, PPP4R1L, LINC00472, CXCL2, RAD21-AS1, LRP12, PRSS27,
FBH1, AK3, PTMA, RTL8C, LYPD6, DICER1-AS1, RASSF2, RNF138, IL12A, CELSR1, GRM4, RASA4CP, MIR3675, FGF22, MCFD2, GNAI3, ADGRG5, MIR615, GTSE1-DT, RSL1D1, PLIN1, HIC1, MIR1469, NRIP3, FOXL2,
ABCB6, LOC100268168, CGB7, FAM169A, HORMAD2, ARHGEF1, RPS6KA1, LOC730101, PPP1R27, CYLD, PON3, CBX3, MRPS10, PFN1, OVCA2, RBM28, CASP6, NUCB2, FUCA2, PIM2, DIS3L, ILF2, TASOR, KLRG2, MYL5,
MT1DP, GARS1, PDE7B, PPTC7, RTN4IP1, CHCHD3, CTSZ, FNIP1, ABLIM2, DNAJA1, GNAZ, ANKMY2, DBX1, LOC728752, CITED4, RPS10-NUDT3, NVL, CDKN2A, DENR, FGF21, MCF2L2, LOC100289230, ATXN7L2, EDC4, DLX5,
ADAM19, ACAD9, LAG3, NTPCR, PMEPA1, LAS1L, ADGRA2, CYP8B1, LOC100190940, PLEKHA3, PODNL1, NODAL, FGF11, FBXW4, EPOR, DLEU2, RAB11FIP3, RPL32, LOC339803, GNGT2, QSOX2, CA5B, LDAH, DPM1, METTL1,
NAP1L4, ITIH1, PORCN, RSPO2, PTK2, OGA, NUDT2, SLC66A2, ARHGDIG, MAPK1IP1L, JPT2, NLN, CFAP161, SLC30A6, DHX15, RNF216, ABLIM3, CXorf38, MORN1, RAB38, PROCR, DIAPH3, CD74, MORC2-AS1, CNNM4,
BCAP31, LARP7, PDZD8, MIR3689D2, PACRGL, CYP4F2, LSP1, C22orf46P, CNTNAP2, RAB10, KDM3A, PRPSAP2, NCR2, MIR302B, CCL25, RHOA, RBKS, SFT2D1, PRMT1, BORCS6, NPDC1, ABHD2, CRADD, GXYLT2, HAUS5,
DSTN, C5orf15, ASXL2, NAA38, SLC5A5, HEPACAM, SCFD1, ANKRD13B, RAB21, SLC16A4, JRK, CRY1, NOMO2, MGMT, FRG1, LOC729739, SGO2, ROPN1L, MFSD12, RIN2, AKR1C4, ARMC7, GOLGA8CP, CRIP1, ADRB2,
MED10, MIR941-2, FZD9, BECN1, AP3S2, COMMD10, PPCDC, HNRNPUL2, CDH3, BRMS1, RBM4B, CLDN5, PRXL2C, AMDHD1, PLCD4, FBXW5, EZR, CCDC88B, ALG1L1P, PAOX, PSMD13, PRKX, ASH2L, P4HTM, MIR1184-1,
MIR4727, ADAMTS7, GRIPAP1, BET1L, GPAM, CAVIN1, SBNO2, ODR4, B4GALNT1, KHDRBS1, C1GALT1C1, DDX54, LINC00184, SLC2A8, ATP6V1B2, MIR19A, ADIPOR2, NOC3L, CREB3L3, LSG1, PM20D1, PLA2G2E, CA5A, NEU3, HRH2,
FAM149B1, NDUFV1, FAP, CDKN2A-AS1, NRIP1, ATG5, LRRC59, DCAF11, ERGIC3, CDC42EP2, MRPL43, AMER1, ENO3, NEURL2, LOC286059, SF3B2, BUB1B, RLIM, MIR4724, PHF11, KMO, SCEL, GPR173, CUX1, LRRC56,
APOBEC3H, NAF1, SLC32A1, FGD2, AKIRIN2, MRTFB, RTKN, RSPH3, NKX2-2, ATAD5, RNF170, ROGDI, FBRSL1, S100A11, PAPOLA, PHGDH, ERMARD, LCORL, ACADM, EMC2, TSLIG3A, CNP, KPNA6, PHF7, AFDN
